Organism: Saccharomyces cerevisiae S288C
Source: Saccharomyces Genome Database phenotype annotations

Genes whose perturbation gives this phenotype (17):
- HMG2 (hydroxymethylglutaryl-CoA reductase (NADPH) HMG2): reduction of function, systematic mutation set, glucose (0.2%) PMID:34663920
- SAT4 (serine/threonine protein kinase SAT4): reduction of function, systematic mutation set, glucose (0.02%) PMID:34663920; reduction of function, systematic mutation set, glucose (0.2%) PMID:34663920
- SLA1 (cytoskeletal protein-binding protein SLA1): reduction of function, systematic mutation set, SC w/out AA supp with His 76 mg/L, Leu 380 mg/L, Ura76 mg/L,, amino acid starvation PMID:34663920; reduction of function, systematic mutation set, glucose (0.2%) PMID:34663920
- MKK1 (mitogen-activated protein kinase kinase MKK1): reduction of function, systematic mutation set, glucose (0.2%) PMID:34663920
- YPK1 (serine/threonine protein kinase YPK1): reduction of function, systematic mutation set, glucose (0.2%) PMID:34663920
- SCH9 (serine/threonine protein kinase SCH9): reduction of function, systematic mutation set, glucose (0.2%) PMID:34663920
- KIN1 (serine/threonine protein kinase KIN1): reduction of function, systematic mutation set, SC w/out AA supp with His 76 mg/L, Leu 380 mg/L, Ura76 mg/L,, amino acid starvation PMID:34663920
- RPC53 (DNA-directed RNA polymerase III subunit C53): reduction of function, systematic mutation set, nitrogen starvation PMID:34663920
- RIM15 (protein kinase RIM15): reduction of function, systematic mutation set, glucose (0.02%) PMID:34663920
- NVJ2 (Nvj2p): reduction of function, systematic mutation set, SC w/out AA supp with His 76 mg/L, Leu 380 mg/L, Ura76 mg/L,, amino acid starvation PMID:34663920
- RPS14A (40S ribosomal protein uS11 RPS14A): reduction of function, systematic mutation set, glucose (0.2%) PMID:34663920
- ECM22 (Ecm22p): reduction of function, systematic mutation set, glucose (0.2%) PMID:34663920
- GLO3 (ADP-ribosylation factor GTPase-activating protein): reduction of function, systematic mutation set, glucose (0.2%) PMID:34663920
- BIM1 (microtubule-binding protein BIM1): reduction of function, systematic mutation set, glucose (0.02%) PMID:34663920
- SNF1 (AMP-activated serine/threonine-protein kinase catalytic subunit SNF1): reduction of function, systematic mutation set, glucose (0.2%) PMID:34663920
- SIC1 (cyclin-dependent protein serine/threonine kinase inhibiting protein SIC1): reduction of function, systematic mutation set, glucose (0.2%) PMID:34663920
- VMA2 (H(+)-transporting V1 sector ATPase subunit B): reduction of function, systematic mutation set, glucose (0.2%) PMID:34663920

Phenotype: starvation resistance: increased
The level of resistance to starvation conditions.
